GO term: meiotic joint molecule formation
Species: Gallus gallus
Database: Gene Ontology annotations
Description: The conversion of the paired broken DNA and homologous duplex DNA into a four-stranded branched intermediate, known as a joint molecule, formed during meiotic recombination. These joint molecules contain Holliday junctions on either side of heteroduplex DNA.
Identifier: GO:0000709
Parent terms: is a meiotic cell cycle process; part of reciprocal meiotic recombination
Aspect: biological process
Evidence codes: IBA biological aspect of ancestor

Genes annotated directly (1):
- PSMC3IP (PSMC3 interacting protein): involved in, IBA
